Organism: Homo sapiens
Source: Harmonizome dataset Klijn et al., Nat. Biotechnol., 2015 Cell Line Gene Expression Profiles
Set type: cell line
Association: gene-cell line associations by differential expression of gene across cell lines
Measurement: gene expression by RNA-seq

High expression (1154):
LINC00630, TRMT1L, LOC100130331, CYC1, TRUB1, MKRN2, FRG1, SAT2, TUBGCP2, ATP6V1D, RTF1, TM4SF19, TM4SF19-DYNLT2B, GLRX3, ATG7, RNF216P1, ZDHHC4, BRIX1, ITGB1BP1, CHCHD4, DPH3, GPR3, NFU1, RNF146, EIF2B3,
UBE2F, ECHDC1, EMG1, HRH1, UBL4A, CCT7, SOD2, DDX31, ATP6AP2, RNF2, VPS26A, IFT38, GFUS, SNX3, RPA2, VMA21, ECD, RPGR, NOCT, TMEM165, ARL8B, PSMB7, TRIP4, TTF1, IDH3B,
IFNGR2, HAUS2, XKR8, IRAK2, SNRNP27, YRDC, NDUFAF4, MRPL39, CCT4, GTF3C4, DNAJC8, HYPK, RRAGC, TADA2B, PPP2R2D, PPP1R8, TGIF2-RAB5IF, EXOSC4, POLR2B, FAM32A, TTC4, NDUFA9, SENP3, SUPV3L1, MROH7-TTC4,
YWHAQ, FAM50A, OXNAD1, NAA15, DONSON, CMPK1, C8orf33, EPS15L1, ATG5, IFT22, PACRGL, ANXA7, MAGOHB, RACK1, FAM120AOS, DNAJA1, TTC5, NDUFS3, KIAA1191, UQCRH, ASB6, ZNF511, BCAP31, EMD, MASTL,
MRNIP, ODC1, RAB5IF, TRAP1, PTK2, TEX30, GTF2E1, NDUFS5, VBP1, UTP11, SENP3-EIF4A1, EIF2S1, EIF4A1, ELP5, CHRAC1, MRPS5, ABCE1, ZNF16, HARS1, TXNDC9, USP16, CAPN7, AIMP2, UPB1, WIPI2,
SRP72, PUF60, S100A3, TIGD5, AIMP1, BRI3, HK1, GRPEL1, EIF3I, ZNF271P, AFG2B, TOE1, RAET1K, SQSTM1, SFXN1, SEC13, SNX9, AKIRIN1, SF3A3, PHF23, CREBL2, THUMPD3, RNASEK, ERCC3, CCNQ,
PAICS, CETN2, TMLHE, FERRY3, OASL, TRMT10C, CIDECP1, NOL10, STYXL1, LENG1, ATP6V0B, LSM3, TRNT1, SMIM12, SATL1, MRPL13, GNPDA1, PEF1, OGG1, RARS2, CACYBP, HIGD1A, SHARPIN, VPS28, TFG,
CCT8, KTI12, GTF3C6, PSMD14, DYNC1LI1, RNASEK-C17orf49, TATDN2, FIS1, KDELR2, ZNF34, COQ10B, NECAP1, PEX19, IAH1, RBM23, TRAPPC3, DSTNP2, PHB2, RHNO1, PITPNA, RABEPK, PSMD10, STARD7, BOLA3, SCOC,
CCT3, CEP57L1, ATP5PF, NGDN, GCFC2, SHBG, RPS5, RAD18, CSTB, CC2D2A, PDCL3, MED27, HSF2, ZNF132, EEF1D, FAF1, CERS2, PSMB4, FBXL5, CGAS, ANAPC13, BTG3, HPCAL1, ASAH2B, NUDC,
LOC493754, JPX, DYNLL1, PLP2, ZNF251, UBE2F-SCLY, AP1M1, PIP5K1A, ECHS1, NPM1, SMC3, MRPL9, TAF2, GFPT2, COQ3, SEC22B, DIABLO, RPS4X, TTK, RAC1, AVEN, TMEM256, LARP7, LRRC58, TIMMDC1,
CLDND1, PPP3R1, FAM86FP, NRBF2, CDK5, DKC1, MXD3, ANAPC5, ZNF12, KCNE2, YWHAE, NAA10, MRPS15, CCDC174, AKAP3, SLC2A6, BRPF1, RBSN, SNRNP40, MRPS23, RRP9, MRPL30, ZC3H3, BRK1, FAM220A,
EXOSC2, TOR1A, RWDD1, PGM3, MRPL15, PDSS1, ANKRD39, VGLL4, C1R, ZC3H12A, SCNM1, TIMM23, METTL6, IRAK1, WTAP, LONRF3, FGF2, NUS1, TYW5, ORC3, KIFBP, HAUS7, SYTL4, WSB2, NT5C1B-RDH14,
STRAP, BORCS5, MRPS33, CCT2, MAF1, YBX3, ZNF32, NUDT6, NDUFA8, MCMBP, PPAT, RPL8, MORC3, SAP130, RPL32, AKR1B1, TIMM22, TNFAIP8L2-SCNM1, UROD, GLRX2, YTHDF2, CHCHD3, HCCS, IDH3G, TRMT11,
PBDC1, ABCF2, RNF4, NTAQ1, DEMA1, RHEB, OCIAD2, SEC24B, SLC7A5P2, BOD1, CXorf38, CASC2, STX18, PRPF3, FH, MRM3, MRPL35, LOC654342, STK32C, CYB5R4, TP53BP2, VAMP7, EMC4, RENBP, FAM76A,
ZCCHC17, PABPC4, SLBP, IPO7, JAGN1, TEX28, INPP5A, ZC3HAV1, ALDH1A3, SETD9, PSMB2, RAD51AP1, NT5DC1, GATB, CASP7, STAMBP, PTP4A2, H2AC6, PSMD4, SLAIN2, KCMF1, UTP23, YME1L1, SIMC1, RAB21,
RRM2, TSLIG2, ELP6, ACYP2, PSMB5, TNIP2, HEBP1, USP31, NIT2, PUM3, TRAPPC2L, PSMC2, UCK1, TULP3, ADPRS, NCK1, PPIF, PRELID1, HINT3, PPIE, RAF1, RAB13, CAPZA1, FKBP4, MOSPD1,
RDH14, RANGRF, GPS2, TNFRSF1A, NIF3L1, AIFM1, ARPC4, UIMC1, DLD, LIN9, RUFY1, COPS7A, C18ORF21, PSMD9, MPDU1, ATP6V0E2-AS1, CLTA, TPM3, SLC39A4, HECTD3, HDDC2, GNPDA2, TPRKB, RBAK, CRBN,
DENND5A, EAF1, SLC25A35, RNF181, WBP11P1, CEP135, TMEM33, AFAP1, SQOR, ANKRD42, RPL13P5, MSX1, RNASEH1-DT, DYRK4, DYNLT3, RPF2, WARS2, TNFAIP3, SBDSP1, SRR, EIF3H, DCUN1D4, AIDA, SLC52A2, UNC50,
CMSS1, ICE2, OSCP1, GRINA, WDR54, CTSL, AP3M1, RPS14, OVCA2, HPRT1, LOC100129034, CHM, ZNF354A, AASDH, MAGOH, PFDN2, LOC257396, SDHC, ZNF707, LSM10, COMMD8, SUCLG1, TARS2, NUP42, ADO,
LYRM2, PIP4P1, DCP1B, MCUB, GORAB, CCDC71L, TYW3, IPPK, MAPK9, CIMIP2A, EIF5B, RPA3, DDX3X, CCT6A, MGST1, BUD31, ZNF252P, DNPEP, RAB18, C9orf78, ARL6, CUL4A, SMARCA5, TXN, RAET1G,
SWI5, APOOL, PDE12, PRH1, SLC9A6, CCDC90B, STX4, NHP2, RAB11FIP2, CYTOR, ZNF438, PRMT9, TATDN1, PLK3, IK, VDAC2, FAM86EP, NFKBIA, NOP10, PARS2, PNO1, LANCL2, PSMD6, PTPMT1, SERPINE1,
ZNF7, TMEM17, KATNA1, MTPAP, DARS2, NOTCH2NLA, MIX23, PCID2, RFC2, IL32, RPL27A, NXT2, DNAJA2, PDCL, CREB3, TMEM107, ZNF623, YEATS4, ATG3, DDX1, CLSPN, VAMP4, NTAN1, MTHFD2L, USP1,
RARS1, NSMCE2, GADD45A, RFC5, MRFAP1, RFK, NUP35, ORC5, VPS72, SAR1A, PCGF1, RIGI, PDHA1, COX7A2, UBQLN1, PHPT1, PCNP, IMMT, CNOT10, CEP43, PTCD1, ZNF436, ZBTB32, YBX3P1, CYRIB,
PDZD11, M6PR, UMAD1, SNORA23, FBXL13, BNIP1, AKAP7, TMEM126B, MEAF6, MRRF, SNAI3-AS1, NSMAF, HTRA2, MTRFR, RPUSD3, HDAC2, SMNDC1, ULBP2, EBNA1BP2, HNRNPK, COMMD5, HEMK2, LYPLAL1, RP2, CLOCK,
TOPORS, TSLIG1, WBP11, TMEM65, EFL1, FXR2, STOML2, GDI1, TCAIM, MRPL37, ZNF250, IFT25, UBAC1, CISD1, OAZ3, GPAA1, SNORA14B, RAP1B, STIP1, WLS, TMEM14B, TOP1MT, RAD1, SPIN1, SCFD1,
TPGS2, LAP3, DNM1L, DGUOK, MAMSTR, GSDMD, AK1, TSR1, USP27X, ATP6V0E1, COA8, TNIP1, INTS15, TPI1, PRPS1, FBXW11, HSPA8, FIP1L1, ZBTB49, GTPBP10, DDX41, ADCK2, SLC67A2, ZNF696, FGD5-AS1,
CARD19, B4GALT7, MIR939, PLEKHA3, SWT1, ZNF275, NHLRC2, ATP5PO, TMED10P1, ACO1, MRPS16, LOC100507424, MOCS2, KLHL7, NOP2, COMMD7, DPH6, ZMAT2, PHF19, GAR1, USP5, GLE1, SMPD2, ZNF416, MPHOSPH10,
AIRIM, QRSL1, DRG1, NAMPT, FARSB, RPRD1A, RPS24, MTMR14, PRDX1, NUBP1, ARHGAP10, HSF1, ANKRD53, BEGAIN, THOC6, DNAJC21, EMC8, SCCPDH, SSBP1, CFAP298, C9orf43, C3orf38, HKDC1, CHAMP1, RAD21,
ARPC4-TTLL3, POGLUT2, ACP7, HACL1, CFAP184, RNF216, SLC39A1, KNSTRN, EMC3, ZMPSTE24, GLOD4, PALB2, COX5B, MORN4, LARS1, NDUFB9, HCFC1R1, NSDHL, PTPN12, RBM18, PPP3CB, LSMEM2, BIVM, SLC71A2, ZNF436-AS1,
MLLT10, DCLRE1A, MRPS2, MPP1, METTL14, ASB3, NTMT1, LAGE3, IER3, ACOX3, CFAP45, RPL26L1, DNAJC9, EEF1A1, NOP16, CCZ1B, DNAH14, SNHG5, ARHGAP39, SURF2, NDUFAB1, ADORA2B, VEGFB, GRPEL2, TPP2,
HACL2, DBR1, NEDD4, RPUSD2, GPR75-ASB3, AKIP1, MAK, CFAP36, ALOXE3, ZBED8L, TTI2, DTD2, CDK20, QDPR, COPS6, ITPRIP, MRPS30, GMPR2, PLIN2, SNAPC5, CSRNP1, PARP12, SIRT1, DTL, SNRPG,
RPL26, ZNF697, WRAP53, DNAAF4, MAIP1, YBX1, EMC7, SPON2, NOA1, SETX, MRPL51, UBE2I, PRMT5-AS1, PELO, RNF139, CHAF1B, TCP1, SETMAR, LOC730257, BOLA2, PARP2, LRRIQ3, MLF2, CYP4V2, NOP58,
KLRG1, QTRT2, C6orf52, TIMP1, GTPBP8, TRMT44, ZNF584, WDR76, SPC25, EIF1B, EIF3J, HEATR1, BST1, RBM6, TBC1D31, TIPIN, SLC22A4, PRADC1, ITPA, VRK1, UBTD2, PTGES, POLR3C, RELB, PAPSS1,
AKIRIN2, PMAIP1, C1orf56, MCL1, IL11, MECR, HSPD1, MDH1, L1CAM, TCEAL8, CAMK1, DSCC1, APH1A, RNF220, RAP2C, FAHD1, CHMP5, ANAPC10, VPS33B, SDE2, CPT2, SLC25A5, SLC6A8, USP14, TOMM7,
POMZP3, YIPF6, CRYZL1, USP9X, LTV1, LYAR, ZHX1, C1S, BIVM-ERCC5, METTL5, FGF7P3, MAP3K6, NEDD8, CDC16, PI4K2A, DRC8, NSUN3, ORAI1, CHD1L, MRPL1, SSR4, PI4KB, ZMYM1, LACTB, DUSP11,
CAND2, GET3, EGLN1, NSMCE3, DYRK3, APEX2, LIX1L, SRXN1, PGK1, RAB28, PTGDR2, PEX3, HAUS3, INTS14, TCEAL9, HSD3B7, CIAO1, TMEM50B, KLF10, MRPL54, NUDT2, EIF1AD, NEDD8-MDP1, EARS2, CPEB2,
NOL8, FEZ2, RAI14, ISCA1, PQBP1, PACC1, MTIF2, DAD1, MRPL19, PIPSL, ITGAM, TMEM14C, RPGRIP1, SLC10A3, GOLGA7B, HPD, PPP1R3F, RMP64, TBL2, OSGEP, THTPA, GUK1, HSPBAP1, CC2D1B, ZFP41,
TPK1, CFB, ACOT9, ZSCAN5A, MOB4, UBE3C, EDF1, PSME2, COMMD1, SNX14, CHRNB1, IKBKE, RPS3A, DNAJB6, PAOX, HSBP1, ADGRA3, HMGB3, UTP25, TMEM18, POLR3K, RNF14, PAQR3, G3BP1, PPIH,
CFAP221, PLPP3, ARL6IP4, FANCG, PLTP, RAB35, GTF2H3, C2orf69, TFPT, POLR1F, RBM34, BRD3OS, DAGLB, GPRASP2, CDC25A, GLA, DSN1, GPATCH3, TNPO3, LOC100507564, CENPW, REST, ATP5MC3, DNAH12, TFDP1,
HSPE1-MOB4, DPH1, ARMC9, ACP1, MECP2, NT5C1B, PLBD1, POLR3A, CDKN1C, NSUN5, SMU1, NENF, LOC100130093, SOD1, ZWILCH, SANBR, PPP2R5B, NDUFA10, C1orf50, NHEJ1, PSMC3, CSNK2A1, MRPS35, GATC, GAPVD1,
CD14, ZBTB6, RPL24, NAA50, UPRT, MRFAP1L1, TRAF1, ERCC6L, BCL7B, ZFAND4, UBE2V2, TMX2, STK10, PSME1, RRAGD, PSMD5, TEAD4, SNIP1, MYNN, NDC1, WDR12, NPAS2, EIF2AK1, CTSS, USP39,
STIL, KDM4D, SPAG7, ATP6V1H, USP38, NDUFAF3, MIR3682, PHC1, RNGTT, LAT, EXO5, CLGN, NFKB2, SLC25A32, NIPA2, ST3GAL1, TOMM5, ABHD10, PWWP2B, VPS33A, ODF2L, CCDC91, POMGNT1, TINF2, IKBKE-AS1,
BMS1, ANP32E, SMAD1, ZNF17, FPGS, PRDX6, DNAJC17, APTX, THAP5, COX7B, PPP1R26, ELK1, DCTN4, ZNF544, ORC1, LOC100506314, GUF1, HIVEP3, RBM27, ARMCX5-GPRASP2, RMND5B, HERC5, F8, UXT, ANXA2,
LGALS8, MSH6, RPS8, PSAP, ACTRT3, RPSAP9, APOO, YIPF5, CDC42SE1, LTBR, KLHL42, RBM48, SLC25A14, POPDC2, MIR1182, CCNC, PDCD6, MRPS26, FAM149B1, HNRNPC, LCORL, EIF5AL1, DNAJB4, LHFPL2, OCIAD1,
DNAJB1, HYI, MRPS11, DDX59, GMPPB, GABARAP, RBM8A, PAX8, TIMCC, C9orf40, ANPEP, BAG3, RABL3, LYSMD1, FTL, HIGD2A, TATDN3, ATP6V1A, SNORD95, FAM3A, MYL5, CRK, MED14, EIF4E3, RNF19B,
KLHL18, FAM89A, RPL31, TSPAN17, EIF2S2, OTUD1, SLA2, TRUB2, UBAC2, ST6GALNAC4, CCNE1, PARP11, SELENOM, RPL9, NASP, FAM204A, NCS1, IFIH1, FAM91A1, XPNPEP1, PLD6, ATP6V0A2, TTL, ERI3, PAFAH1B1,
MED8, MATK, NGEF, FUBP1

Low expression (447):
SRA1 RCC2 DHTKD1 ZFYVE26 AGER MTMR1 APAF1 ZZEF1 YWHAZ HSP90B3P TYK2 RDH5 SAP30L-AS1 ASB16 SNORA52 SNORD35B ANKS1B NT5C3A PCIF1 PGAM2 SNORD19B SLC35E2B ST6GALNAC2 BTBD9 SLFNL1
IL18BP ANKHD1-EIF4EBP3 POLR1HASP SLC35E2A EFCAB13 SCAND2P ANKHD1 SNHG20 SNORD104 LOC401320 ARID1B CSAD GMDS SUGP2 UBE3B LINC01311 ATP2B1-AS1 PSMD6-AS2 MIR5047 PIAS1 OTUD3 BLTP1 HECTD4 C20orf204 MBTD1
SNORA81 SEL1L RABL2A SCAMP2 KCTD9 SYMPK LINC00938 TMEM80 SDHAP1 MXRA8 OS9 MIR1248 ARHGAP27P1 LOC100506518 CSNK1D MAMDC4 BNIPL RSKR SPEN-AS1 TUBGCP6 TMEM143 DCST2 ZSWIM1 SCRN2 TMEM94
LOC100652894 CLK3 RNF169 RHBDL1 SNORD88B HYAL1 ZGLP1 KDM4B GRAMD2A TTC41P CDK5RAP3 SAP25 SNORD83A LOC100505771 PCMTD2 UBE2Q2P1 ZNF638-IT1 HELZ MESD ACOT8 RECQL5 RAD51-AS1 DNHD1 CYBC1 ASB16-AS1
AMT SEC31B IFT80 MAPKAPK5-AS1 NF2 PTPRCAP USP15 WRN MIR877 POC1B-GALNT4 SNORD4B PPP1R12B SNORD52 SFSWAP SNORA71B SNORD32A CATSPERG WDR73 ANXA9 MAP4K1 MLLT1 RGL4 PRRG2 LOC100507131 AKT2
BIN3 RSRP1 MBD6 CMYA5 SNORA21 SCARNA9 BTG1 RBM12B-AS1 POLE CIRBP-AS1 DVL3 KANSL1 DCTN1-AS1 SLC35H1 PRSS53 IREB2 IKZF4 FAM219B PVRIG SNORA57 RAPGEFL1 GAPDHS TNK2 TRIM17 MYO9A
FBXL8 ATP2B1 CDK2AP2 ABHD18 MROH8 H2AC11 RTN2 BIRC6 SNORD59A MEGF8 NOSTRIN UBR5 KDM3B PILRA USP34 EDC3 CARD8 ENTPD4 MED13L BPTF TMPRSS9 C19orf73 PPIL2 TEPSIN ASXL2
WWP2 ARHGAP35 CC2D1A MUC6 CDK3 LOC646214 C6orf89 NPFF LINC01089 NBPF12 CRYGS FHIP2B ALPK3 SNORD101 TYW1 SNHG9 MON2 MASP2 CCDC57 ALG12 LINC00921 VPS13B BBS1 MSH5-SAPCD1 SLC38A10
LOC100506753 SNORD10 SUN2 SPHK2 SNORD99 REEP4 SNORA71A CABIN1 SNORA4 ENO1-AS1 WASH2P CIRBP DDX42 MIR4639 FLJ37201 BTBD2 ZNF592 PABPC1L SP2 VARS2 PLEKHM1P1 ZNF652 PBLD NPIPB5 LOC100132731
MSH5 PPM1N RABL2B USP21 SNORD60 UBL7 LOC100131564 SNORD58C IDH1-AS1 MELTF-AS1 GRIN3B VPS39 ALDH4A1 MIR4691 NUDCD2 RXRB SMARCC2 TEKTIP1 SYT2 LOC100506235 SNORD35A HEXD KCNK7 NPHP4 CBX3P2
CCDC39 PHC3 KMT2D SNORD78 PMS2P4 ANKRD10-IT1 MIR4641 MTND2P28 SPPL2B LOC644656 MIR93 RPN2 LIME1 SP1 HSF4 FBF1 MAN1A2 SH2B1 PSD DNM1P35 WIPF2 RPRD1B DRC2 SNORD22 EFCAB5
HIPK1 INTS6-AS1 SNORD73A XRRA1 SNORA63 SNORD34 GALNT4 MIR1914 MED20 AP1G1 CALML4 ADPGK-AS1 HERC1 TAF15 MPI MAN1B1-DT KIF28P SNORD77 LOC692247 ANKS1A TDG MLLT6 LOC100130548 PRDM15 SNORD29
SNX1 TAF8 POC1B MALAT1 NPIPB11 MAPK8IP3 CHD6 LOC256880 SKIC2 HINFP FBXO46 LOC732360 MIR2277 RERE SKIC8 PLA2G4B MIR1254-1 ABHD17A LOC100652925 DLEU2L ATAT1 MT-TL2 BCAS3 SPOP FAAP100
ARFIP2 YPEL1 LEMD3 LOC439994 UBALD1 EEF1AKMT3 MT-TS2 VPS13D GATD1 FEM1B INTS4 SAPCD1 UBE4A LIPT2 TTC14 ARHGEF18 SPON1 ST20-AS1 PIK3IP1 DMXL1 SLC16A4 UNC5CL ATPAF2 LINC00926 SNORA71C
LY6G5B UCP2 LTB4R ABCC10 PLEKHM3 MIR4793 TUG1 ELMO3 GABPB1-IT1 CYB561D1 MIR4746 DIP2A LOC100506596 LAG3 LOC100508329 NUTM2A-AS1 PAN2 C17orf100 BICRAL ENGASE SIDT2 SNORD84 TFDP2 NAIP SNORD4A
ATF6B MAN2C1 PRR14L CUL9 NCBP2AS2 GPT LOC100131691 SNORD56 SNORA17A EIF4EBP3 LOC90834 ZFAND6 SNORD31 QPCTL TPCN2 EP300 FITM2 LTB4R2 NAT9 TBC1D10C GNMT LRRC37A2 H1-4 TSSK3 PAQR6
KCNJ14 DHX34 MIR25 SNORD27 DMPK CCNL2 PLA2G6 TMEM198B SMPD3 ATF7 R3HDM4 FBXL12 SDHAF1 PROB1 FBXW9 NEK8 LOC440434 DYNLT2B SCAMP4 CALCOCO1 TEN1-CDK3 YLPM1 BGLAP ACTMAP SGSM3
RALGAPB MED16 LINC00641 LMTK3 AMH MIR4749 CCDC134 SNHG10 LMNTD2 AGAP6 KLC4 MIR647 ADPGK UBTF LMBR1L SNHG19 SERPINE3 POFUT2 MED13 APPL2 LINC01023 PRPF38B

Gene list: MDA-MB-436
